# proton transport (GO:0015992)

Organism: Caenorhabditis elegans
Source: WormEnrichr library GO Biological Process GeneRIF Predicted zscore
Set type: genes predicted for the term from their co-expression with genes already linked to it

Genes (199):
aagr-1, aagr-2, abt-4, AC3.5, ace-2, acl-7, acs-5, act-5, ads-1, adt-2, ampd-1, amt-4, asp-2, asp-5, atn-1, B0303.11, bar-1, bas-1, bcat-1, bcf-1, bgal-2, C04E12.4, C05D12.3, C14H10.3, C18A11.3,
C18B2.5, C23H3.2, C29F3.7, C31H5.6, C39H7.4, C49A9.3, C49A9.9, cah-3, catp-7, ceh-18, cept-1, cgr-1, clh-1, cpna-1, cpz-2, csq-1, ctsa-2, ctsa-3.1, dct-6, dec-7, del-6, dhcr-24, dlk-1, drh-2, dsc-4,
egl-8, enpp-1, erm-1, exc-15, F07A11.4, F09B12.3, F09G2.1, F21D5.3, F22E12.1, F46H5.7, F49E2.2, F52G2.3, F55H12.3, F56D5.6, F56F10.1, fard-1, fbl-1, fdr-1, fshr-1, gba-1, gcp-2.1, gcst-1, gcy-28, gei-1, gldc-1,
glt-1, gly-5, gon-1, gon-2, got-1.2, gtl-1, gyg-1, H43E16.1, haf-4, haf-9, him-4, hir-1, hmit-1.3, hpo-34, hrg-11.2, hrg-11.3, hum-8, idhg-2, ifb-1, ifb-2, ifc-2, ifd-1, ifo-1, ifp-1, inx-16,
ipgm-1, ipla-7, irg-7, itr-1, itx-1, K02F3.2, K11D9.3, K12H4.7, kcc-1, kcc-2, kdin-1, klf-1, kola-2, kola-5, M04C3.1, mans-2, math-26, math-3, math-4, mca-2, mct-3, mct-4, mrp-1, mua-6, ncr-1,
ncx-1, ncx-2, nep-17, nep-2, nep-22, nhx-2, nhx-8, nkb-3, nrfl-1, nspg-13, nspg-6, oat-1, pbo-4, pcp-1, pcp-2, pcp-3, pcp-4, pes-7, pgp-12, pgp-3, pgp-9, pho-1, pmp-1, prdh-1, ptr-14,
ptr-21, ptr-24, pxn-1, R07E3.1, R09H10.5, R10H10.3, rhr-1, rskn-2, saeg-1, scav-1, slc-36.2, sma-10, smp-2, snf-3, spin-1, spl-1, sptl-2, strt-10, T08B1.1, T12D8.9, T16G12.1, T19D12.1, T21C9.6, T28F3.8, tmem-135,
trak-1, tre-3, ttr-18, tyr-1, tyr-6, ugt-17, unc-22, vha-11, vha-12, vha-15, vha-16, vha-20, vha-6, xdh-1, Y102A11A.3, Y16B4A.2, Y32F6A.4, Y32F6B.1, Y43C5A.2, Y47G6A.5, Y49E10.18, Y54F10AM.8, Y7A5A.1, ZK121.2
